GO term: establishment of mitochondrion localization, microtubule-mediated
Species: Candidozyma auris
Database: Gene Ontology annotations
Description: The directed movement of the mitochondrion to a specific location, by a process involving microtubules.
Identifier: GO:0034643
Synonyms: establishment of mitochondrion localisation, microtubule-mediated; microtubule-mediated mitochondrion localization; mitochondrial localization, microtubule-mediated
Parent terms: is a microtubule-based movement; is a establishment of mitochondrion localization
Aspect: biological process
Evidence codes: IEA electronic annotation

Genes annotated directly (1):
- B9J08_002414: acts upstream of or within, IEA
